Rockout
Homo sapiens, Probes & Drugs

Targets (4):
- DYRK1A (dual specificity tyrosine phosphorylation regulated kinase 1A): biochemical pActivity 5.62
- HSD17B10 (hydroxysteroid 17-beta dehydrogenase 10): biochemical pActivity 4.4
- IMPA1 (inositol monophosphatase 1): biochemical pActivity 7.0
- IMPDH2 (inosine monophosphate dehydrogenase 2): biochemical pActivity 5.94
